Organism: Danio rerio
Source: FishEnrichr library GO Biological Process GeneRIF
Set type: genes linked to the term through PubMed papers that mention both

Genes (10):
- cxcr4b (C-X-C motif chemokine receptor 4b)
- cxcl12a (C-X-C motif chemokine ligand 12a)
- spast (spastin)
- pitpnaa (phosphatidylinositol transfer protein, alpha a)
- kif1b (kinesin family member 1B)
- cntn2 (contactin 2)
- lama1 (laminin subunit alpha 1)
- ldb1b (LIM domain binding 1b)
- sema3d (sema domain, immunoglobulin domain (Ig), short basic domain, secreted, (semaphorin) 3D)
- sema5a (sema domain, seven thrombospondin repeats (type 1 and type 1-like), transmembrane domain (TM) and short cytoplasmic domain, (semaphorin) 5A)

Gene set: neuron projection extension (GO:1990138)
